# Genomic Instability

Organism: Homo sapiens
Source: Harmonizome dataset HuGE Navigator Gene-Phenotype Associations
Set type: phenotype
Association: gene-phenotype associations by automated GWAS curation
Measurement: genetic association by text-mining

abnormalities of DNA metabolism, DNA repair, cell-cycle governance, or control of apoptosis that increase the probability that whole chromosomes or pieces of chromosomes are gained or lost during cell division, resulting in an imbalance in the number of chromosomes per cell (aneuploidy) and an enhanced rate of loss of heterozygosity (Mammalian Phenotype Ontology, MP_0008866)

Genes (103):
ABCG2, ACVR2A, ADH1B, ALDH2, ALKBH3, ATN1, ATXN1, ATXN2, ATXN3, ATXN7, ATXN8OS, AURKA, BAK1, BAX, BHMT, BRCA1, BRCA2, BUB1, BUB3, C9orf72, CACNA1A, CCND1, CDKN2C, COMT, CTNNB1,
CXCL8, CYP17A1, CYP1A1, CYP1A2, CYP1B1, CYP2A6, CYP2C18, CYP2C19, CYP2E1, DACT3, DMPK, EPHX1, ESR1, FAF1, FGA, FMR1, FUS, FZD6, GSTA2, GSTA4, GSTM1, GSTM3, GSTP1, GSTT1, GSTT2,
HDAC4, HIF1A, HTT, HUS1, IFNG, IL10, IL1B, IL1RN, IL4, IL6, JAK2, KRAS, LIG4, MAD2L1, MEN1, MLH1, MRE11, MSH2, MTHFR, NAT1, NAT2, NBN, PIK3CA, PPP2R2B, PRDM9,
RAD50, RECQL5, REV3L, SHMT1, SOD1, STAT3, SYK, TARDBP, TBP, TEP1, TERC, TERF2, TERT, TGFBR1, TGFBR2, TNF, TNFRSF1B, TNKS, TNKS2, TP53, TTR, VDR, WDR3, XRCC1, XRCC3,
XRCC4, XRCC5, XRCC6
